Organism: Homo sapiens
Source: DIANA-TarBase v9 (part 1 of 3)

Targets supported by Chimeric fragments (1):
FANCB

Targets supported by Chimeric fragments, HITS-CLIP, Microarrays, PAR-CLIP (1):
- PMAIP1 (phorbol-12-myristate-13-acetate-induced protein 1)

Targets supported by Chimeric fragments, HITS-CLIP, PAR-CLIP (8):
DVL3, CEP97, ADIPOR1, UGCG, XPO1, NAP1L1, LRIG3, NR3C1

Targets supported by Chimeric fragments, Microarrays, PAR-CLIP (1):
SERTAD2

Targets supported by Chimeric fragments, PAR-CLIP (1):
- ZNF526 (zinc finger protein 526)

Targets supported by HITS-CLIP (3625):
A1CF, ABCA12, ABCA13, ABCA5, ABCB7, ABCC11, ABCC2, ABCC4, ABCC8, ABCD2, ABCD4, ABHD12, ABHD18, ABHD3, ABI3, ABI3BP, ABLIM2, ABRACL, ABTB1, ABTB2, AC005726.1, ACAD10, ACAD9, ACAN, ACAP2,
ACAP3, ACBD5, ACER2, ACO1, ACOT13, ACOT7, ACOT9, ACOX2, ACSL6, ACSS2, ACTBL2, ACTC1, ACTG2, ACTL10, ACTL6B, ACTN1, ACTR1B, ACTR6, ACTR8, ACTRT3, ACVR1, ACVR1C, ADAM12, ADAM22, ADAM23,
ADAMTS1, ADAMTS12, ADAMTS15, ADAMTS16, ADAMTS19, ADAMTS2, ADAMTS4, ADAMTS6, ADAMTS8, ADAMTSL5, ADAT1, ADCK1, ADCY2, ADCY3, ADCY4, ADCYAP1R1, ADGRA1, ADGRA3, ADGRB1, ADGRD1, ADGRF5, ADGRG2, ADGRL3, ADGRV1, ADH1B,
ADISSP, ADM, ADORA1, ADRA1A, ADRA2A, ADRM1, ADSL, ADSS2, AFAP1L2, AFF2, AFF3, AFG2B, AFG3L2, AFTPH, AGAP1, AGBL2, AGL, AGO4, AGPAT4, AGT, AHCYL1, AHI1, AIFM1, AIMP2, AK3,
AK5, AK7, AK9, AKAP5, AKAP6, AKIRIN2, AKR1C4, AKT1, AKT2, AKT3, ALAD, ALAS1, ALDH18A1, ALDH1L2, ALDH3B2, ALDH4A1, ALDH6A1, ALDOA, ALDOC, ALG13, ALG2, ALOX5, ALOXE3, ALPK1, ALPL,
ALPP, ALS2, AMACR, AMFR, AMOT, AMPD2, AMPH, ANAPC1, ANAPC10, ANAPC16, ANAPC4, ANGEL1, ANGEL2, ANK2, ANK3, ANKFN1, ANKHD1, ANKLE2, ANKRA2, ANKRD1, ANKRD13A, ANKRD13C, ANKRD13D, ANKRD16, ANKRD18B,
ANKRD2, ANKRD28, ANKRD34A, ANKRD34B, ANKRD34C, ANKRD39, ANKRD42, ANKRD45, ANKS1A, ANKS1B, ANO3, ANOS1, ANXA5, ANXA6, ANXA9, AP1AR, AP2A2, AP3B1, AP3M2, AP4B1, AP4E1, AP5B1, AP5M1, APAF1, APBA1,
APBA2, APBB1, APBB2, APBB3, APC2, APCDD1, APEX2, APH1B, APLF, APLNR, APOBEC3C, APOD, APOL1, APOL2, APOO, APPL2, APRT, AQP4, AQR, ARAP2, ARAP3, ARF3, ARF6, ARFIP1, ARHGAP10,
ARHGAP20, ARHGAP24, ARHGAP31, ARHGAP32, ARHGAP42, ARHGAP44, ARHGAP8, ARHGDIA, ARHGDIB, ARHGDIG, ARHGEF10, ARHGEF10L, ARHGEF15, ARHGEF17, ARHGEF28, ARHGEF38, ARHGEF39, ARID3C, ARID4A, ARID4B, ARK2C, ARL1, ARL14EP, ARL15, ARL2-SNX15,
ARL3, ARL4D, ARL6IP5, ARL6IP6, ARL8A, ARMC1, ARMC10, ARMC9, ARMCX3, ARMH3, ARNT, ARNT2, ARPC1A, ARPC4, ARPC5, ARPIN-AP3S2, ARPP21, ARRB2, ARSB, ARSK, ART3, ART4, ARVCF, ASAH1, ASAP2,
ASAP3, ASB1, ASB7, ASIC4, ASPM, ASPNAT, ASS1, ASTE1, ASTN1, ASXL3, ATAD1, ATAD2B, ATE1, ATF6, ATG10, ATG4D, ATIC, ATL1, ATMIN, ATOX1, ATP10A, ATP1A2, ATP1B3, ATP2A1, ATP2B2,
ATP2B3, ATP2B4, ATP2C1, ATP5MC1, ATP5MJ, ATP5PD, ATP6AP1, ATP6V0E2, ATP6V1F, ATP6V1G2-DDX39B, ATP8A1, ATP8A2, ATP8B2, ATP8B4, ATP9B, ATPSCKMT, ATRIP, ATRNL1, ATXN10, ATXN7, ATXN7L1, AUH, AUP1, AURKAIP1, AVPI1,
B3GALNT1, B3GALNT2, B3GALT2, B3GLCT, B3GNT2, B3GNT9, B4GALT4, BABAM2, BACE1, BAIAP3, BAMBI, BANP, BBS1, BBS7, BCAN, BCAS1, BCAS2, BCAS3, BCAT1, BCHE, BCL11B, BCL2L11, BCL2L13, BCL2L2, BCL2L2-PABPN1,
BCL6, BCL7A, BCL7B, BCO2, BCORL1, BCR, BDH1, BDKRB2, BEGAIN, BEST1, BEX4, BFSP1, BGN, BHLHE22, BHLHE40, BHLHE41, BHMT2, BICC1, BICRAL, BIRC2, BIVM, BLM, BLOC1S5, BLOC1S5-TXNDC5, BLVRB,
BMAL1, BMERB1, BMF, BMP1, BMP7, BMPER, BMS1, BOC, BOK, BORCS5, BRD3, BRD7, BRF2, BRINP3, BRIP1, BRMS1L, BSN, BTBD10, BTBD2, BTBD6, BTBD8, BTBD9, BTF3L4, BUB1, BUB3,
BUD31, C10orf71, C11orf24, C11orf68, C11orf87, C15orf61, C16orf89, C1GALT1C1, C1orf159, C1orf162, C1orf226, C1orf50, C1QL2, C1QTNF3-AMACR, C1S, C2CD2, C2CD4A, C2CD5, C5AR2, C5orf34, C5orf63, C6orf132, C6orf141, C6orf47, C8orf44-SGK3,
C9orf40, C9orf72, CA11, CAB39, CABP1, CABS1, CACNA1A, CACNA1C, CACNA1I, CACNA2D2, CACNA2D3, CACNB1, CACNB2, CACNG2, CACNG4, CACNG8, CADM2, CADM3, CADPS, CADPS2, CALN1, CAMK1D, CAMK2B, CAMK2G, CAMK2N1,
CAMK4, CAMKK1, CAMLG, CAMTA1, CAP2, CAPNS1, CAPS, CAPZA2, CARM1, CARMIL1, CARMIL3, CARNMT1, CARNS1, CASKIN1, CASTOR1, CASTOR2, CAT, CAVIN1, CBARP, CBFA2T3, CBLB, CBX1, CBX4, CBX6, CC2D1A,
CCDC117, CCDC120, CCDC136, CCDC138, CCDC142, CCDC15, CCDC158, CCDC170, CCDC180, CCDC186, CCDC28A, CCDC47, CCDC50, CCDC59, CCDC77, CCDC80, CCDC81, CCDC85A, CCDC85B, CCDC92, CCDC92B, CCIN, CCL7, CCNB2, CCNC,
CCNDBP1, CCNH, CCNK, CCNL2, CCNY, CCNYL1, CCPG1, CCT5, CCT6A, CCZ1B, CD109, CD200, CD34, CD36, CD83, CD8A, CD9, CD99L2, CDC16, CDC37L1, CDC42EP3, CDC42SE2, CDCA7L, CDH10, CDH11,
CDH13, CDH18, CDH2, CDH22, CDH23, CDH24, CDH4, CDH5, CDHR1, CDIN1, CDIP1, CDK5R1, CDK5R2, CDK5RAP3, CDKL5, CDO1, CDON, CDR2L, CDSN, CDT1, CEBPB, CEBPG, CEBPZOS, CELF3, CELF4,
CELF5, CELF6, CEMIP, CENPB, CENPC, CENPP, CENPU, CEP112, CEP15, CEP44, CEP55, CEP68, CEP72, CEP76, CEP95, CEPT1, CERCAM, CERS1, CERS4, CES3, CFAP36, CFAP410, CFAP418, CFTR, CGA,
CGNL1, CGREF1, CHCHD1, CHCHD2, CHCHD6, CHD6, CHGB, CHKA, CHL1, CHMP1B, CHMP2A, CHN1, CHRAC1, CHRDL1, CHRM1, CHRM3, CHRNB2, CHST10, CHST12, CHTF8, CHTOP, CHUK, CIAO1, CIAO2A, CIAO2B,
CIAPIN1, CIMAP1C, CIPC, CIRSR, CISD1, CISD2, CIT, CKAP2, CKAP2L, CKMT2, CKS2, CLASP1, CLASP2, CLCF1, CLCN3, CLCN4, CLCN6, CLDN5, CLEC2L, CLHC1, CLIC5, CLIP3, CLIP4, CLSTN2, CLVS2,
CMKLR2, CMTM8, CNBP, CNFN, CNKSR2, CNKSR3, CNOT10, CNOT2, CNOT9, CNPPD1, CNPY2, CNTLN, CNTN2, CNTNAP2, CNTNAP3, CNTNAP5, COA7, COASY, COBLL1, COG1, COG3, COG6, COG7, COL12A1, COL13A1,
COL14A1, COL1A1, COL1A2, COL24A1, COL25A1, COL4A5, COL5A1, COL5A2, COL8A1, COLEC12, COMMD7, COMMD9, COPA, COPS4, COQ9, CORO1B, CORO2B, COX18, COX6A1, COX7C, CPA3, CPEB1, CPEB4, CPED1, CPLX1,
CPNE2, CPNE4, CPPED1, CPSF2, CPSF3, CPT1B, CRB1, CREB3L1, CREG2, CRIP1, CRISPLD2, CRLF3, CRTAC1, CRTC1, CRTC3, CRYAB, CRYL1, CSGALNACT1, CSGALNACT2, CSK, CSMD1, CSMD2, CSMD3, CSNK2B, CSPG5,
CST3, CST6, CSTA, CSTF1, CSTPP1, CTDP1, CTDSP1, CTF1, CTNNA2, CTNNA3, CTNNAL1, CTNNBIP1, CTNS, CTSD, CTSZ, CTTN, CTTNBP2, CTTNBP2NL, CTXND1, CUL3, CUL5, CUX2, CWF19L1, CXCL12, CXCL16,
CXCL8, CXXC5, CYBRD1, CYCS, CYLD, CYP20A1, CYP46A1, CYP4F22, CYRIA, CYYR1, CZIB, DAAM2, DACH1, DAP3, DAPK1, DARS1, DARS2, DBN1, DBNDD1, DBNDD2, DBR1, DCAF1, DCAF17, DCAF4, DCAF6,
DCAF8, DCAKD, DCP1B, DCTN1, DCTN2, DCTN6, DCUN1D4, DCUN1D5, DCX, DDN, DDO, DDX17, DDX21, DDX28, DDX41, DDX46, DDX49, DDX52, DDX59, DEK, DELE1, DENND1B, DENND2C, DENND3, DENND4A,
DENND6A, DENND6B, DENR, DEPDC5, DEPTOR, DERPC, DES, DFFB, DGKB, DGKE, DGKI, DGLUCY, DHRS7, DHX36, DIABLO, DIO3, DIP2C, DISP2, DIXDC1, DKK1, DKK3, DLAT, DLC1, DLG2, DLG3,
DLGAP2, DLGAP3, DLK2, DLST, DLX2, DLX6, DMAP1, DMPK, DMWD, DNAAF11, DNAAF5, DNAH11, DNAH14, DNAJA1, DNAJA2, DNAJA3, DNAJA4, DNAJB1, DNAJB2, DNAJB5, DNAJC14, DNAJC24, DNAJC25, DNAJC3, DNAJC30,
DNAJC5, DNAJC6, DNASE1L1, DNER, DNM1, DNM3, DNMT3A, DNMT3B, DNPEP, DNPH1, DOCK2, DOCK3, DOCK7, DOP1B, DPF3, DPM2, DPP10, DPP3, DPP4, DPP8, DPY19L1, DPY19L3, DPYD, DPYSL2, DRAXIN,
DSC1, DSCAM, DSCAML1, DSE, DSG2, DSTN, DTD1, DTNB, DTWD1, DTX3, DUS4L-BCAP29, DUSP19, DUSP6, DYNC1I2, DYNC1LI2, DYNC2H1, DYNC2I1, DYNLL2, DZANK1, DZIP1, E2F1, EARS2, EBAG9, ECEL1, ECI2,
ECPAS, ECT2, EDA2R, EDARADD, EDC3, EDRF1, EEA1, EEF1A1, EEF1A2, EEF1E1-BLOC1S5, EEIG1, EFCAB12, EFEMP1, EFEMP2, EFNA1, EFNA2, EFNB3, EGLN1, EGLN2, EGR4, EHBP1, EHBP1L1, EHD2, EHD3, EHF,
EHHADH, EHMT2, EIF2AK1, EIF2AK3, EIF2AK4, EIF2S1, EIF3C, EIF3F, EIF3M, EIF4EBP1, EIF4G3, EIF4H, ELAC2, ELAPOR1, ELAPOR2, ELAVL3, ELF2, ELK1, ELMOD1, ELOA, ELOVL2, ELOVL4, ELP1, EMB, EMC10,
EML5, EML6, ENG, ENO2, ENPP2, ENPP5, ENSG00000141979, ENSG00000167774, ENSG00000196826, ENSG00000203546, ENSG00000214265, ENSG00000241489, ENSG00000248751, ENSG00000250349, ENSG00000251357, ENSG00000254553, ENSG00000254706, ENSG00000255330, ENSG00000255439, ENSG00000255508, ENSG00000255663, ENSG00000255872, ENSG00000256206, ENSG00000256646, ENSG00000256861,
ENSG00000257341, ENSG00000257390, ENSG00000257921, ENSG00000258064, ENSG00000258465, ENSG00000258529, ENSG00000258539, ENSG00000258653, ENSG00000258728, ENSG00000258790, ENSG00000258830, ENSG00000258864, ENSG00000259522, ENSG00000259900, ENSG00000260007, ENSG00000260092, ENSG00000260342, ENSG00000260371, ENSG00000260537, ENSG00000260729, ENSG00000260914, ENSG00000261147, ENSG00000261732, ENSG00000261832, ENSG00000261915,
ENSG00000262304, ENSG00000262526, ENSG00000262730, ENSG00000263020, ENSG00000264058, ENSG00000264187, ENSG00000264324, ENSG00000264813, ENSG00000266076, ENSG00000266086, ENSG00000266302, ENSG00000266953, ENSG00000267022, ENSG00000267110, ENSG00000267168, ENSG00000267261, ENSG00000267303, ENSG00000267477, ENSG00000268083, ENSG00000268193, ENSG00000268533, ENSG00000271741, ENSG00000272305, ENSG00000272617, ENSG00000272772,
ENSG00000272822, ENSG00000272897, ENSG00000272916, ENSG00000273025, ENSG00000273049, ENSG00000273167, ENSG00000273217, ENSG00000273259, ENSG00000277971, ENSG00000280148, ENSG00000281938, ENSG00000282034, ENSG00000283189, ENSG00000283201, ENSG00000283228, ENSG00000283321, ENSG00000283580, ENSG00000283761, ENSG00000283782, ENSG00000283977, ENSG00000284431, ENSG00000284461, ENSG00000284776, ENSG00000284820, ENSG00000284946,
ENSG00000284952, ENSG00000284969, ENSG00000284989, ENSG00000285218, ENSG00000285245, ENSG00000285253, ENSG00000285382, ENSG00000285404, ENSG00000285446, ENSG00000285589, ENSG00000285635, ENSG00000285708, ENSG00000285713, ENSG00000285777, ENSG00000285791, ENSG00000285816, ENSG00000285827, ENSG00000285837, ENSG00000285854, ENSG00000285868, ENSG00000285897, ENSG00000285932, ENSG00000285942, ENSG00000285943, ENSG00000285953,
ENSG00000285982, ENSG00000285991, ENSG00000286001, ENSG00000286165, ENSG00000286185, ENSG00000286192, ENSG00000286239, ENSG00000287856, ENSG00000288053, ENSG00000288520, ENSG00000288550, ENSG00000288591, ENSG00000288637, ENSG00000288640, ENSG00000288674, ENSG00000288683, ENSG00000288684, ENSG00000288698, ENSG00000288710, ENSG00000288721, ENSG00000288725, ENSG00000288894, ENSG00000289027, ENSG00000289282, ENSG00000289517,
ENSG00000289653, ENSG00000289690, ENSG00000289695, ENSG00000289720, ENSG00000289758, ENSG00000290180, ENSG00000290315, ENSG00000290318, ENSG00000291239, ENSG00000291240, ENSG00000291313, ENTPD3, ENTPD5, ENTREP2, EOMES, EPB41L3, EPB41L4A, EPCAM, EPHA10, EPHA3, EPHA4, EPHA5, EPHA6, EPHA7, EPHB1,
EPHB6, EPHX2, EPM2AIP1, EPN3, EPPK1, EPYC, ERBB3, ERBB4, ERC2, ERCC5, ERCC6L, ERCC6L2, ERCC8, ERF, ERG, ERI3, ERICH3, ERMN, ERMP1, ERV3-1, ESCO1, ESF1, ESR1, ESRRA, ESYT2,
ETAA1, ETNK1, ETNK2, ETNPPL, ETS1, EXOC4, EXOSC10, EXOSC6, EXT1, EXT2, EXTL1, EZH1, F2RL2, F8, F8A2, FAABTP, FADD, FAIM2, FAM107B, FAM111A, FAM114A2, FAM117A, FAM120B, FAM131B, FAM13B,
FAM13C, FAM149A, FAM149B1, FAM161B, FAM171A1, FAM184B, FAM204A, FAM20B, FAM20C, FAM216A, FAM219A, FAM221A, FAM229B, FAM234B, FAM32A, FAM3C, FAM47E-STBD1, FAM53B, FAM76B, FAM86B1, FANCD2, FANCF, FANCI, FANCL, FAR2,
FARS2, FARSA, FASTKD4, FASTKD5, FAT3, FBLN7, FBN1, FBN3, FBXL13, FBXL16, FBXL5, FBXL7, FBXO11, FBXO2, FBXO30, FBXO32, FBXO33, FBXO38, FBXO44, FBXO9, FBXW11, FCHO1, FCHO2, FCMR, FEM1C,
FER1L6, FERMT1, FERMT2, FEZ1, FGA, FGB, FGD4, FGF11, FGF12, FGF14, FGFBP3, FGFR1, FGGY, FHIP1A, FHL1, FHOD1, FHOD3, FIG4, FIGNL2, FILIP1, FKBP15, FKBP1B, FKBP9, FLT1, FLT4,
FMN1, FMNL3, FMO2, FMOD, FMR1, FNBP1, FNBP1L, FNDC1, FNDC4, FNDC9, FOSL1, FOXG1, FOXI1, FOXL2, FOXO3, FOXO3B, FOXQ1, FPR1, FRAT1, FRAT2, FRK, FRMD3, FRMD5, FRMD6, FRRS1,
FRRS1L, FSCN1, FUT9, FYN, FZD2, FZD4, FZD6, G2E3, G3BP2, G6PC1, G6PC2, GABARAPL1, GABBR2, GABRA4, GABRB2, GABRG2, GAD1, GAL3ST4, GALK1, GALK2, GALNT1, GALNT11, GALNT16, GALNT4, GALNT7,
GAMT, GARNL3, GAS1, GASK1B, GATA3, GATC, GBE1, GBP2, GBP3, GBP4, GCA, GCC2, GCH1, GCLM, GCNT4, GDA, GDE1, GDPD5, GEMIN4, GEMIN7, GET4, GFAP, GFM2, GFPT2, GFRA1,
GFRA2, GGA2, GGCX, GGT7, GHITM, GHR, GIMAP4, GIMAP8, GINM1, GJA4, GJB6, GJC2, GLCE, GLDN, GLE1, GLI3, GLIS3, GLOD4, GLP2R, GLRA1, GLRB, GLRX2, GLT1D1, GLT8D1, GLTP,
GLUD2, GLUL, GMEB1, GMFB, GMPR, GNA15, GNAL, GNAQ, GNB4, GNL2, GNMT, GNPAT, GOLGA1, GOLGA5, GOLGA7, GOLGA7B, GOLGA8A, GOLIM4, GOLPH3L, GON4L, GOPC, GORAB, GOT2, GPALPP1, GPATCH11,
GPATCH3, GPC4, GPC6, GPD1, GPER1, GPHRA, GPM6B, GPN3, GPR107, GPR12, GPR137C, GPR139, GPR153, GPR155, GPR156, GPR158, GPR161, GPR173, GPR21, GPR37L1, GPR4, GPR75, GPR85, GPRIN3, GPS1,
GPSM3, GPX1, GPX3, GPX4, GRB2, GREB1, GRHL1, GRIA1, GRIA3, GRID1, GRID2, GRIN1, GRIN2A, GRIN2B, GRIP2, GRK5, GRM1, GRM3, GRM5, GSAP, GSN, GSS, GSTA1, GSTP1, GSTZ1,
GTF2H1, GTF2H3, GTF2H5, GTF2IRD1, GTPBP1, GUCD1, GUCY1A2, GUK1, GYG2, H1-0, H1-10, H2AC25, H2AJ, H3-5, H3C3, H3C8, H4C13, H4C9, HABP4, HACD1, HACE1, HADH, HADHA, HADHB, HAGH,
HAND1, HAND2, HAP1, HAPLN1, HAPLN4, HARBI1, HAT1, HAUS4, HBA1, HBA2, HBB, HCCS, HCN1, HCN2, HCN3, HDAC11, HDAC4, HDAC6, HDAC9, HDHD3, HDHD5, HEATR6, HEBP2, HECA, HECTD2,
HECTD3, HECW1, HELB, HELZ, HEMK1, HENMT1, HERC3, HERC4, HERC6, HEXB, HEYL, HFE, HFM1, HGSNAT, HHAT, HHATL, HHEX, HHIPL1, HID1, HIKESHI, HIP1R, HIRIP3, HIVEP3, HLA-DMB, HLF,
HLTF, HMBOX1, HMGB1, HMOX1, HNMT, HNRNPA1, HNRNPAB, HNRNPD, HNRNPH3, HNRNPK, HNRNPLL, HNRNPUL2-BSCL2, HOMER1, HOMEZ, HOOK3, HOXC10, HOXC11, HOXC13, HP1BP3, HPS3, HRH2, HROB, HS1BP3, HSD17B13, HSP90AA1,
HSPA12A, HSPA14, HSPA4, HSPA4L, HSPBAP1, HSPBP1, HTATSF1, HTD2, HTR1F, HTR2C, HTR5A, HYAL3, HYLS1, ICA1, ICE1, ID1, ID4, IDH2, IDH3B, IDH3G, IDI1, IDS, IER3IP1, IFI6, IFITM10,
IFNAR2-IL10RB, IFNB1, IFRD2, IFT172, IFT20, IFT56, IFT57, IFT70B, IFT80, IFT88, IGBP1, IGF1, IGFBP1, IGFBP2, IGFBP5, IGFBP7, IGHMBP2, IGSF11, IGSF9B, IKZF3, IL11RA, IL16, IL17RC, IL1R1, IL1RAP,
IL22RA1, IL27RA, IL34, ILDR1, ILDR2, IMPACT, INA, ING2, INKA1, INMT-MINDY4, INO80B-WBP1, INPP4A, INPP4B, INPP5F, INSR, INSYN1, INTS14, INTS15, INTS7, IPO11, IQCJ-SCHIP1, IQGAP2, IRAK1, IRAK2, IRX3,
ISCA2, ISG15, ISL1, ISLR, ISOC1, ITCH, ITFG2, ITGA1, ITGA11, ITGA6, ITGA7, ITGB2, ITGB5, ITIH2, ITIH3, ITPKA, ITPKC, ITPR2, ITPRIPL2, JADE2, JADE3, JAKMIP2, JAM3, JAZF1, JMJD7,
JPT1, KANK1, KANK2, KANSL3, KAT14, KAT2B, KAT7, KATNAL1, KATNB1, KATNBL1, KBTBD11, KBTBD11-OT1, KBTBD6, KCNA3, KCNA6, KCNAB2, KCNC3, KCND3, KCNF1, KCNH7, KCNIP1, KCNJ10, KCNJ2, KCNJ3, KCNJ4,
KCNJ8, KCNJ9, KCNMA1, KCNN4, KCNQ2, KCNQ3, KCNQ5, KCNRG, KCNS1, KCNT1, KCNT2, KCNV1, KCTD10, KCTD15, KCTD16, KCTD7, KCTD8, KDM1A, KDM1B, KDM4B, KDM4C, KDR, KDSR, KEAP1, KGD4,
KIAA0319, KIAA0319L, KIAA0408, KIAA1217, KIAA1549, KIAA1549L, KIAA1586, KIAA2013, KIDINS220, KIF11, KIF13A, KIF14, KIF16B, KIF1A, KIF1C, KIF21A, KIF21B, KIF26B, KIF27, KIF3C, KIF5A, KIFBP, KIN, KL, KLC2,
KLC4, KLF11, KLF2, KLF5, KLF7, KLHDC2, KLHL1, KLHL13, KLHL2, KLHL20, KLHL22, KLHL24, KLHL25, KLHL26, KLHL3, KLHL36, KLHL38, KLHL7, KNDC1, KRT10, KRT13, KRT222, KRT5, KTN1, KYNU,
L3MBTL2, LACTB, LAD1, LAMA1, LAMA2, LAMA4, LAMB1, LAMB2, LAMB3, LAMP1, LAMP5, LAMTOR1, LAMTOR3, LAMTOR5, LANCL3, LAPTM4B, LAPTM5, LARP1B, LAS1L, LBX1, LCMT1, LCMT2, LCN2, LDB2, LDB3,
LEF1, LEPROT, LETMD1, LGALS1, LGALS8, LGMN, LGR5, LHFPL4, LHX9, LIMK2, LIMS1, LIMS2, LIN54, LINGO2, LIPH, LIPT2, LMBRD1, LMBRD2, LMCD1, LMF2, LMLN, LMO3, LMOD2, LMTK1, LMTK3,
LNPK, LNX1, LOC128125822, LONRF1, LOX, LOXL4, LPCAT2, LPIN1, LPL, LPXN, LRCH1, LRFN2, LRFN5, LRGUK, LRP11, LRP12, LRP1B, LRP2, LRPAP1, LRRC2, LRRC24, LRRC34, LRRC36, LRRC39, LRRC4,
LRRC49, LRRC4B, LRRC4C, LRRC61, LRRC7, LRRC73, LRRFIP2, LRRK1, LRRN2, LRRTM4, LSAMP, LSM14A, LTB4R2, LTN1, LUM, LY6K, LY75, LYAR, LYG1, LYPD1, LYPD6, LYRM1, LYSMD3, LZIC, LZTFL1,
LZTS1, LZTS3, MAB21L1, MAB21L3, MAD1L1, MADD, MAGED1, MAGED4, MAGEF1, MAGEH1, MAGEL2, MAGI2, MAGIX, MAGOHB, MAL, MALRD1, MAMDC2, MAML2, MAML3, MAMLD1, MAN1A1, MAN1C1, MAN2B2, MAOA, MAP1A,
MAP2, MAP2K7, MAP3K12, MAP3K6, MAP4K4, MAP7, MAP9, MAPK10, MAPK9, MAPRE3, MARCHF1, MARCHF5, MARF1, MARK3, MAST1, MAT2B, MATCAP1, MATK, MATN3, MATR3, MAZ, MBOAT1, MBOAT2, MBTD1, MBTPS1,
MCF2, MCF2L, MCF2L2, MCFD2, MCHR1, MCM4, MCTP1, MCTS1, MCU, MCUB, MDGA1, ME1, ME2, MEAF6, MECOM, MED12L, MED26, MED28, MED7, MEF2C, MEIS1, MEIS2, MEIS3, MELK, MELTF,
MERTK, MESD, METRN, METTL18, METTL23, METTL25, METTL2A, METTL2B, METTL3, METTL5, METTL6, MEX3D, MFAP3L, MFN2, MFSD6, MGAT1, MGAT4C, MGAT5B, MICALL1, MIEF2, MIEN1, MIER2, MIF, MIGA1, MINAR1,
MINDY1, MINDY4, MIPEP, MIS18BP1, MKNK1, MKRN1, MKX, MLC1, MLH1, MLH3, MLLT11, MLPH, MMAB, MME, MMP16, MMP2, MMP3, MMRN1, MMRN2, MMUT, MN1, MNAT1, MOBP, MOCOS, MOCS3,
MON2, MORC2, MORC3, MOSMO, MOSPD2, MOXD1, MPI, MPLKIP, MPND, MPO, MPP7, MPPED1, MPST, MRAS, MRGPRF, MRI1, MROH1, MRPL1, MRPL28, MRPL33, MRPL35, MRPL42, MRPL44, MRPL45, MRPL57,
MRPL58, MRPS10, MRPS11, MRPS16, MRTFA, MRTFB, MSH2, MSH3, MSH5, MSH5-SAPCD1, MSRB2, MSTO1, MSX2, MT2A, MT3, MTA2, MTBP, MTFMT, MTFR1L, MTG2, MTHFR, MTIF2, MTMR10, MTMR12, MTMR14,
MTMR2, MTMR7, MTMR8, MTO1, MTSS1, MTURN, MTUS2, MUC13, MUC20, MYADM, MYB, MYBPC3, MYCL, MYCN, MYEF2, MYH6, MYH7, MYL12B, MYL7, MYLK, MYO15B, MYO1C, MYO5C, MYO6, MYOC,
MYOCD, MYORG, MYPOP, MYRF, MYRIP, MYT1L, MYZAP, N4BP2, N4BP2L1, N4BP3, NAA16, NAA25, NAA35, NAA80, NAAA, NADK, NADSYN1, NAE1, NAGA, NAGK, NALCN, NALF1, NANP, NASP, NAT10,
NBAS, NBEA, NBEAL1, NBN, NBPF12, NBPF19, NBPF3, NCAM1, NCAM2, NCAN, NCAPD3, NCAPG2, NCAPH2, NCBP2AS2, NCBP3, NCEH1, NCK1, NCKAP5, NCKAP5L, NDRG3, NDST2, NDST3, NDUFAF2, NDUFAF7, NDUFB1,
NDUFB11, NDUFB4, NDUFB5, NDUFB7, NDUFB9, NDUFS5, NDUFV1, NECAB1, NEDD1, NEDD4, NEDD8-MDP1, NEDD9, NEFM, NEGR1, NEK4, NEK6, NELL2, NEMF, NES, NET1, NEU1, NEURL1, NEURL1B, NEUROG2, NEXMIF,
NEXN, NFASC, NFATC2, NFE2L2, NFE2L3, NFIA, NFKBIB, NFKBIZ, NFRKB, NFX1, NFYA, NGEF, NHEJ1, NHERF1, NHERF2, NHSL2, NID1, NIPA1, NIPSNAP3A, NIT2, NKAIN2, NKPD1, NLGN3, NLGN4Y, NLRX1,
NME1, NMT2, NOC4L, NOL3, NOL6, NONO, NOS1, NOTCH2NLB, NOTCH2NLC, NOVA1, NOVA2, NPC2, NPHP3-ACAD11, NPIPA7, NPTX1, NPTXR, NR0B1, NR2C1, NR2F1, NR4A2, NRAP, NRCAM, NRDE2, NRG3, NRIP1,
NRN1, NRROS, NRXN1, NRXN2, NSA2, NSL1, NSMCE1, NSUN2, NSUN4, NT5DC1, NT5E, NTAQ1, NTM, NTMT1, NTN3, NTN4, NTRK2, NTRK3, NTS, NUAK1, NUB1, NUDT11, NUDT12, NUDT15, NUDT19,
NUDT21, NUP133, NUP210L, NUP35, NUP54, NVL, NXPH4, NYNRIN, OAS1, OAZ2, OBSCN, OCLN, OCRL, ODAD2, ODF2, OGDHL, OGFOD2, OGN, OIP5, OLFM3, OLFM4, OLFML2A, OLIG1, OLIG2, OPALIN,
OPCML, OPHN1, OPRM1, OR10H2, OR6B3, ORC4, ORC5, ORC6, OSBP, OSBP2, OSBPL1A, OSBPL2, OSGEP, OSGEPL1, OSTC, OSTF1, OTOGL, OTUD3, OTUD7A, OTX1, OVCA2, P2RY12, P2RY13, P2RY2, P3H1,
P4HA2, P4HB, P4HTM, PAAF1, PACC1, PACS2, PACSIN2, PADI2, PAFAH1B3, PAIP2, PAIP2B, PAK1, PAK1IP1, PAK2, PAK3, PAK5, PALM3, PAPSS1, PAPSS2, PARG, PARP3, PARVA, PARVG, PATJ, PAX6,
PAX9, PAXBP1, PBRM1, PC, PCCA, PCDH1, PCDH11X, PCDH11Y, PCDH17, PCDH18, PCDH19, PCDH8, PCDH9, PCDHA1, PCDHA10, PCDHA11, PCDHA12, PCDHA13, PCDHA2, PCDHA3, PCDHA5, PCDHA6, PCDHA7, PCDHA8, PCDHA9,
PCDHAC1, PCDHAC2, PCDHB13, PCDHB9, PCDHGA1, PCDHGA10, PCDHGA11, PCDHGA2, PCDHGA3, PCDHGA4, PCDHGA5, PCDHGA6, PCDHGA7, PCDHGA8, PCDHGA9, PCDHGB1, PCDHGB2, PCDHGB3, PCDHGB4, PCDHGB5, PCDHGB7, PCDHGC3, PCDHGC4, PCDHGC5, PCED1A,
PCGF5, PCLO, PCNP, PCSK2, PCYOX1L, PCYT1B, PCYT2, PDCD2, PDCD2L, PDE1A, PDE3B, PDE5A, PDE8B, PDGFA, PDGFC, PDGFRB, PDHA1, PDIA4, PDIA5, PDIK1L, PDK1, PDK3, PDK4, PDLIM3, PDLIM4,
PDZD2, PEDS1-UBE2V1, PEG3, PER1, PER2, PER3, PERP, PET117, PEX14, PEX3, PFDN1, PFDN5, PFKP, PGAM4, PGAM5, PGAP1, PGAP3, PGP, PGR, PGRMC2, PHACTR1, PHACTR2, PHF12, PHF24, PHKG1,
PHLPP2, PHTF1, PHTF2, PHYHIP, PHYHIPL, PI16, PIANP, PIAS3, PIBF1, PICK1, PIERCE2, PIEZO2, PIGG, PIGM, PIGN, PIGU, PIGV, PIGZ, PIK3CA, PIK3R1, PIK3R3, PIK3R4, PIMREG, PIR, PITPNA,
PITPNM3, PJA1, PKIA, PKN1, PKNOX2, PKP2, PKP3, PLA1A, PLA2R1, PLAA, PLAAT1, PLAT, PLBD1, PLCB3, PLCD1, PLCE1, PLCH1, PLCL1, PLCXD3, PLEKHA6, PLEKHA7, PLEKHG4B, PLEKHG5, PLEKHH1, PLEKHM1,
PLEKHO2, PLIN2, PLLP, PLOD1, PLP1, PLP2, PLPP2, PLPP4, PLPP6, PLPPR2, PLPPR4, PLSCR1, PLSCR3, PLXDC2, PLXNA2, PLXNA3, PLXNA4, PLXNB3, PLXNC1, PMEPA1, PMPCB, PMS1, PNMA8A, PNPLA3, PNPLA7,
PNPT1, POC1B, PODNL1, POGLUT1, POLA1, POLE3, POLG2, POLGARF, POLH, POLR1G, POLR2J3, POLR3D, POLRMT, PON2, POP5, POPDC1, POPDC3, PORCN, POSTN, POTEF, POTEM, POU2F3, PPA2, PPARG, PPDPF,
PPFIA1, PPFIA2, PPFIBP1, PPIC, PPIG, PPIL4, PPIP5K1, PPIP5K2, PPM1E, PPM1L, PPME1, PPP1R10, PPP1R13B, PPP1R14B, PPP1R21, PPP1R37, PPP1R3D, PPP1R9A, PPP2R2B, PPP2R3A, PPP2R5A, PPP3CB, PPP4R1, PPP6R2, PRDM16,
PRDM5, PRDX6, PRELID3B, PRELP, PREP, PREX2, PRICKLE1, PRICKLE2, PRICKLE3, PRIM2, PRKAG1, PRKCA, PRKCB, PRKCE, PRKD1, PRKD3, PRKN, PRMT3, PRMT8, PRMT9, PRNP, PRODH, PROKR2, PROS1, PROSER3,
PROX1, PRPF4, PRPF6, PRPSAP1, PRPSAP2, PRR16, PRR19, PRR36, PRRC2B, PRRG3, PRRG4, PRRT2, PRRX1, PRSS1, PRSS2, PRSS22, PRXL2A, PSD, PSD3, PSD4, PSEN2, PSIP1, PSMA1, PSMA6, PSMA7,
PSMB5, PSMB7, PSMD1, PSMD12, PSMD13, PSMD2, PSMD7, PSMG1, PSRC1, PTCD2, PTCHD1, PTCHD4, PTGFRN, PTGIR, PTGIS, PTGR1, PTGR3, PTGS1, PTHLH, PTK2B, PTK6, PTN, PTOV1, PTP4A1, PTP4A2,
PTPA, PTPDC1, PTPN13, PTPN5, PTPRB, PTPRD, PTPRE, PTPRN, PTPRN2, PTPRR, PTPRT, PTPRZ1, PUF60, PVR, PXDC1, PXMP4, PYGB, PYGL, QDPR, QNG1, QSOX1, QTMAN, R3HDM4, RAB19, RAB1A,
RAB1B, RAB2A, RAB2B, RAB37, RAB3C, RAB40B, RAB4B-EGLN2, RAB6B, RAB7A, RAB9A, RABGAP1, RAD23B, RADX, RAI14, RALA, RALBP1, RALGAPA1, RALGPS1, RALY, RAMAC, RAMACL, RAMP1, RAN, RANBP17, RANBP3L,
RANBP9, RAP1GDS1, RAP2A, RAP2B, RAP2C, RAPGEF5, RAPGEF6, RAPGEFL1, RARB, RASA4, RASAL1, RASGEF1C, RASGRF1, RASGRF2, RASGRP1, RASGRP2, RASIP1, RBFOX1, RBM14-RBM4, RBM17, RBM20, RBM27-POU4F3, RBM38, RBM41, RBM4B,
RBM6, RBM7, RBM8A, RBMS1, RCAN1, RCAN2, RCAN3, RCBTB1, RCCD1, RCN2, RCOR3, RECQL5, REEP1, REG3A, REG3G, RELN, REPS2, REV1, REXO5, RFC5, RFK, RFPL2, RFTN2, RFX3, RFX4,
RFX6, RFXAP, RGL1, RGMA, RGS17, RGS4, RGS7, RGS7BP, RHBDD1, RHBDL1, RHOBTB1, RHOQ, RHPN1, RHPN2, RIC8A, RIGI, RIMBP2, RIMBP3C, RIMS1, RIMS2, RIMS3, RIN2, RINT1, RIOK2, RIOX2,
RIPK4, RLIG1, RMDN3, RMP64, RNF126, RNF14, RNF141, RNF145, RNF152, RNF157, RNF182, RNF19A, RNF2, RNF207, RNF214, RNF216, RNF34, RNF4, RNF40, RNF7, RNF8, RNFT1, RNGTT, RNH1, ROBO2,
ROBO4, ROCK1, ROGDI, RP2, RP9, RPA3, RPAP3, RPGR, RPH3A, RPIA, RPL18A, RPL26L1, RPL34, RPL37, RPL5, RPL7, RPP40, RPS10-NUDT3, RPS19BP1, RPS23, RPS6KA2, RPS6KA3, RPS6KA6, RPS6KL1, RRAGB,
RRP15, RRP7A, RRP8, RSL1D1, RSPRY1, RSRC2, RTBDN, RTCB, RTF2, RTKN2, RTL8C, RTN4IP1, RUFY1, RUFY3, RUMY2, RUMY4, RUNDC1, RUNDC3B, RUNX1T1, RUSC2, RUVBL2, RWDD2A, RXRA, RYBP, S100A1,
S100A10, S100A14, S100A2, SAAL1, SAFB2, SALL2, SAMD10, SAMD12, SAMD4A, SAMD8, SAMM50, SAP30L, SAR1A, SAR1B, SARNP, SART3, SASH1, SATB1, SAXO6, SBF2, SCAMP4, SCAMP5, SCAPER, SCD5, SCFD1,
SCGB2B2, SCN1A, SCN2A, SCN2B, SCN3B, SCN4B, SCN5A, SCN8A, SCNN1G, SCP2, SCRN3, SCRT2, SDE2, SDHA, SDK2, SDR39U1, SDS, SEC14L5, SEC22A, SEC23A, SEC23IP, SEC62, SELENOF, SELENOH, SELENOT,
SEMA3B, SEMA4D, SEMA5B, SEMA6C, SEMA6D, SEMA7A, SENP3-EIF4A1, SENP8, SEPHS1, SEPHS2, SEPT5-GP1BB, SEPTIN10, SEPTIN2, SEPTIN3, SEPTIN5, SEPTIN6, SEPTIN7, SERAC1, SERF2, SERPINA3, SERPINA5, SERPINB7, SERPINE2, SERTAD1, SERTAD4,
SESN3, SET, SETBP1, SETD3, SEZ6, SEZ6L, SEZ6L2, SFMBT1, SFMBT2, SFRP1, SFXN2, SGCB, SGCG, SGIP1, SGMS2, SGSM1, SH2D3C, SH3BGRL3, SH3BP4, SH3D19, SH3GLB2, SH3KBP1, SH3PXD2B, SH3TC2, SHANK1,
SHC4, SHISA2, SHPK, SHPRH, SHROOM2, SHROOM3, SIAH2, SIAH3, SIDT1, SIL1, SIN3B, SIPA1L2, SIRAL2, SIRPA, SIRT5, SIX4, SIX5, SKAP2, SKIC8, SKP1, SLAIN1, SLC12A5, SLC12A6, SLC12A8, SLC15A4,
SLC16A10, SLC16A12, SLC16A2, SLC17A7, SLC19A1, SLC1A2, SLC1A3, SLC1A7, SLC22A15, SLC22A17, SLC22A5, SLC24A2, SLC24A3, SLC25A1, SLC25A16, SLC25A27, SLC25A28, SLC25A3, SLC25A4, SLC25A42, SLC26A6, SLC27A1, SLC27A2, SLC29A4, SLC2A12,
SLC2A13, SLC2A6, SLC2A8, SLC30A4, SLC31A2, SLC32A1, SLC33A1, SLC34A2, SLC35A2, SLC35A3, SLC35A4, SLC35B4, SLC35D1, SLC35D2-HSD17B3, SLC35F3, SLC35G2, SLC35H1, SLC38A11, SLC38A3, SLC38A4, SLC38A6, SLC38A7, SLC39A10, SLC39A11, SLC39A3,
SLC40A1, SLC41A3, SLC43A2, SLC45A1, SLC45A3, SLC4A10, SLC4A1AP, SLC4A5, SLC4A8, SLC5A1, SLC5A3, SLC60A1, SLC67A1, SLC67A2, SLC6A3, SLC6A7, SLC6A8, SLC7A2, SLC7A4, SLC7A8, SLC8A2, SLC9A8, SLCO4C1, SLF2, SLFN11,
SLFN5, SLIT1, SLIT3, SLITRK1, SLITRK2, SLITRK3, SLITRK4, SLITRK5, SLTM, SMAD1, SMAD9, SMAGP, SMARCA1, SMARCA5, SMARCAL1, SMARCD2, SMC5, SMG6, SMG9, SMIM1, SMIM10L2B, SMIM10L3, SMIM14, SMIM15, SMIM17,
SMIM3, SMIM45, SMIM7, SMOC1, SMPD3, SMU1, SNAP91, SNED1, SNF8, SNRNP25, SNRNP70, SNRPA, SNTA1, SNTG1, SNURF, SNX10, SNX12, SNX14, SNX15, SNX18, SNX21, SNX27, SNX3, SOCS1, SOD2,
SORCS1, SORCS3, SOS2, SOWAHA, SOX2, SP4, SPACA9, SPAG16, SPAG5, SPARC, SPART, SPAST, SPATA6L, SPATC1L, SPDEF, SPDL1, SPECC1L-ADORA2A, SPEF2, SPG21, SPHKAP, SPICE1, SPIDR, SPOCK1, SPOCK2, SPON1,
SPPL2B, SPRED3, SPRTN, SPRY4, SPRYD3, SPTAN1, SPTB, SPTBN4, SPTLC1, SPTLC3, SPTY2D1, SQLE, SRC, SRCIN1, SRD5A3, SRFBP1, SRGAP3, SRL, SRP72, SRPK2, SRPX2, SRSF12, SRSF3, SRSF4, SSB,
SSBP1, SSBP2, SSC5D, SSTR2, SSX2IP, ST13, ST3GAL5, ST3GAL6, ST6GAL2, ST6GALNAC5, ST7L, ST8SIA2, ST8SIA3, ST8SIA5, ST8SIA6, STAC, STAG1, STAM, STAMBPL1, STARD3, STARD8, STAT5A, STAT6, STAU1, STC1,
STIM2, STING1, STK10, STK25, STK3, STK35, STK36, STK38, STK39, STMN2, STMN3, STRAP, STRBP, STRN4, STS, STX12, STX16-NPEPL1, STX1B, STX2, STX5, STX6, STX7, STXBP1, STXBP2, STXBP4,
STXBP5, STXBP5L, STXBP6, STYX, STYXL2, SUCLG1, SUGT1, SULF1, SULT1C4, SULT2B1, SUMF2, SUMO2, SUN1, SUPT3H, SUPT4H1, SUPT7L, SUSD4, SUSD6, SUV39H2, SV2A, SV2B, SVEP1, SVIL, SWAP70, SYAP1,
SYCP2, SYDE1, SYN1, SYN3, SYNE1, SYNE2, SYNGAP1, SYNGR1, SYNJ2BP-COX16, SYNM, SYNPO2, SYNPO2L, SYNRG, SYP, SYS1-DBNDD2, SYT11, SYT13, SYT16, SYT3, SYT6, SYT7, SYTL1, SYTL2, TAB3, TACC1,
TACC3, TACR1, TADA1, TADA2A, TAF1, TAF1B, TAF1C, TAF6L, TAGLN3, TALDO1, TANGO6, TAOK3, TAPT1, TARS1, TARS2, TASP1, TAX1BP1, TBC1D1, TBC1D10A, TBC1D12, TBC1D13, TBC1D15, TBC1D17, TBC1D22B, TBC1D23,
TBC1D7, TBCD, TBCEL, TBKBP1, TBL1X, TBL1XR1, TBL3, TBX18, TC2N, TCAF1, TCAP, TCEA3, TCEAL4, TCERG1L, TCF25, TCFL5, TCTA, TDRD1, TDRD5, TDRKH, TECPR1, TECRL, TEK, TENM1, TENM2,
TENM3, TENM4, TENT4B, TERF1, TESPA1, TEX14, TEX2, TEX264, TF, TFAM, TFAP2C, TFAP2E, TFCP2L1, TFF1, TFIP11, TGDS, TGFA, TGFB1I1, TGIF2, TGIF2-RAB5IF, THAP11, THAP4, THBS2, THEM4, THNSL1

microRNA: hsa-miR-98-5p
